Organism: Homo sapiens
Source: Enrichr library DepMap WG CRISPR Screens Sanger CellLines 2019
Set type: genes whose CRISPR knockout reduces the fitness of a cancer cell line
Resource: https://depmap.org/

Genes (346):
ZNHIT6, PIK3R4, CCNYL1, ODF1, ZMAT5, SHOC2, UBA3, ZNF285, CDIPT, RWDD4, POC1A, RNF103-CHMP3, NOTCH2NLA, RNF4, CCNB1, UFC1, TADA2B, RPRD1B, VTI1B, ATP6V0E1, ANKRD34B, FRG2C, RFC1, RB1CC1, CYB561,
LGALS9C, ELL2, EEF1G, UGCG, ACTR3, YWHAZ, ARHGEF7, TMEM273, ZNF141, SRPRB, GON4L, YPEL5, NSMCE3, ESCO2, FCGR1A, SHQ1, DEFB129, TMSB15A, ING3, B3GNT2, FASN, TRIP13, ANLN, LIMS4, THG1L,
DDX3X, NASP, WAPL, CEP290, CD3D, SMARCA4, BRCA2, IMMT, AK4, PFN1, COX20, EDF1, AGAP6, CRLS1, MRGBP, ZC3H13, HEPN1, ANTXRL, NAA25, AK2, EBPL, NSMCE4A, CYTH1, PSMC5, LENG8,
ITGB1, RAB1A, TNPO1, ZBED11, NOP2, FAM133B, ZNF705D, PIGY, ASH2L, UFSP2, NPHS2, VMA22, ELP2, OCIAD1, CTU1, WDR46, SHLD1, LEMD2, UFL1, STX5, KMT2B, CDK2, NSMCE1, EIF4G1, NELFA,
YAP1, IMPDH2, ACTB, CFAP20, FAM25A, MCPH1, TSEN34, PFDN5, NFATC2IP, HBS1L, CNOT1, H3-3B, NRBF2, GLE1, CACYBP, NOP9, RBM7, PPP1R1A, NUMA1, AGAP7P, GAPDH, PFDN1, TOMM20, MCTS1, C19orf53,
ATP5MC1, CNTNAP3B, BRD8, WDR7, RNF8, HMGCLL1, PA2G4, NUP58, KRTAP4-8, MBTPS1, MED29, AP1S2, SKA3, MPHOSPH8, TBC1D10C, SNRNP48, UTP23, RNASEK, L3MBTL3, ZCRB1, TRIM64B, TRIM49, TRIM48, DDX51, KRTAP4-12,
NFRKB, IL18, NSMCE2, UBE2N, IER3IP1, USP8, CMC1, SEC16A, PPP1CA, INTS5, SPMIP10, CTPS1, VPS13D, WBP1, MAEA, A1CF, COIL, ATL2, MBTPS2, EXOSC10, IST1, TUBG2, IGLON5, C1D, COX19,
MRPL45, KRTAP4-7, ZRSR2, PRKRA, PIP5K1A, SNAPIN, MRPS5, VRK1, FAR2, SNRPC, CEP192, HUWE1, UBE2H, TAMM41, ELF2, MYL12A, PLG, SLC25A5, PYGM, FAM86C1P, C12orf75, DDX42, INO80B, DNAJC9, MMS19,
SMAGP, COG3, DDX11, INTS12, UGP2, AKR1D1, HYDIN, FNTB, ASCC3, TCEAL3, SRP14, NOLC1, LLPH, MTERF3, EIF1AY, TMEM230, CHMP5, H2AC12, SASS6, UQCRH, CCDC174, USP18, VPS4A, RASA4B, SURF6,
MLST8, PNPLA8, FTH1, RBM48, NFYB, CCDC107, KRTAP9-6, TIMM23, NKAPD1, TLK2, USP7, ZNF593, BAK1, FAP, GET3, TAF2, TYMS, GOT2, NDC1, PSMD8, NOC4L, NFE2L3, MIX23, POLR1D, LCE3D,
BRI3, SVIP, SOD2, DIS3, NIPBL, IDI1, CHTOP, ORC5, RPS19BP1, RAB1B, NCOA4, RGPD2, PTMS, TSEN2, POLR1G, MAP1LC3B, FUBP1, SINHCAF, MRPL37, AMD1, PRPF39, YWHAE, HAPSTR1, TRPM7, H3-5,
NELFE, HNRNPM, GLRX, PTP4A1, SFSWAP, SPRR1B, PAPOLA, ZMAT2, MLX, ZC3H18, STRADB, HGS, RBM28, INTS10, PKN2, CENATAC, ADAR, AFP, ARPC2, CTAGE9, APIP, EMC7, FIS1, ORC3, AGBL3,
LTF, CCDC12, XAGE3, DDRGK1, CDCA5, SLC6A8, DEFB115, RPN2, AHCY, KIF20A, MPHOSPH6, ISY1-RAB43, ACO2, STAG2, CCAR1, PIK3C3, PPP3CB, MBD3, CEP295, TMEM50B, NACA, SMS, RNF168, PDCD5, TIAL1,
TRAIP, ATP5PF, NDUFAB1, SREK1IP1, NOSIP, RRP36, EXOC1, SLC39A10, APOBEC4, RPN1, DOHH, DNAAF10, PARL, MGAT4A, TBL1XR1, LAGE3, SARNP, ATG9A, FTSJ3, KIF22, MOCS2

Gene list: COLO 680N
